# Glutamate Neurotransmitter Release Cycle

Organism: Homo sapiens
Source: Harmonizome dataset Reactome Pathways 2024
Set type: pathway
Association: protein-pathway associations from curated pathways
Measurement: association by literature curation

Genes (24):
SLC1A1 SLC1A6 TSPOAP1 GLS2 SNAP25 RIMS1 SLC1A7 STX1A SYT1 STXBP1 CPLX1 PPFIA4 PPFIA1 PPFIA2 RAB3A SLC1A2 VAMP2 PPFIA3 SLC38A2 GLS SLC1A3 UNC13B ARL6IP5 SLC17A7

Link: https://reactome.org/PathwayBrowser/#/R-HSA-210500
